# syndactyly type 1

Organism: Mus musculus
Source: Alliance of Genome Resources disease annotations
Evidence codes: IEA electronic annotation

A syndactyly characterized by complete or partial webbing between the third and fourth fingers and/or the second and third toes that has material basis in heterozygous duplication of a region of chromosome 2q34-q36.

Associated genes (1):
- Ihh (Indian hedgehog): implicated via orthology, IEA based on IHH (Hsa)

Identifier: DOID:0111816
Synonyms: CHROMOSOME 2q35 DUPLICATION SYNDROME; SD1; SDTY1; syndactyly type 1, with or without craniosynostosis; syndactyly type I; zygodactyly 2
Parent terms: is a autosomal dominant disease; is a chromosomal duplication syndrome; is a syndactyly
